# THAP11 (THAP domain containing 11)

Organism: Homo sapiens
Source: ChEA3 tissue library, adipose
Content: genes co-expressed with the factor in samples of this tissue

Co-expressed genes (300):
TBCC, SLC61A1, ERI3, CLTA, HPS6, TSEN34, VPS25, COMMD5, PUF60, PAOX, DDX49, NUDT16L1, ENDOG, PSMC4, ZNF771, DOLK, LSM4, BORCS6, POP7, DGCR6L, BLOC1S4, UBL7, SLC25A11, TARBP2, VPS37D,
TSSC4, TIMM22, LYPLA2, ZMYND19, MCRS1, IPO13, RPP25L, UQCC4, DOLPP1, SENP3, PSMG3, STX10, EXOSC4, TMEM101, COPE, MRPL14, SLC27A4, RPUSD1, OAZ1, CYB561D2, CDC34, PRELID1, JAGN1, ZNF787, CDK5,
SNAP47, UBL4A, CCDC71, SMPD2, TPRA1, TMEM115, EDEM2, BRMS1, B3GALT6, SURF2, SPATA24, JTB, YIF1A, ADRM1, ARMC6, SLC39A3, PSMD3, JMJD4, NFKBIL1, NOSIP, OXLD1, ENTR1, ZNF672, MRPL28, POMGNT2,
PPP2R1A, SPSB2, MRM1, UBTD1, ECSIT, TIMM13, MAD2L1BP, ZNHIT2, ACOT8, CYC1, MON1A, HMOX2, DOHH, MRPS12, NT5C, PSMB5, PARS2, AP2S1, UQCC2, ABHD8, PTDSS2, NDUFB11, NXT1, SDHAF1, SCAND1,
DPP3, TSFM, GAMT, TMEM177, NR2F6, ZNF821, APEH, SDF2, APRT, CTU1, VPS18, FIBP, MPG, ANTKMT, TUFM, ATG4D, RPS2P32, DDX28, TMED1, COA4, SAC3D1, CLP1, MRPS18A, FDX2, SLX9,
UFSP1, RPS19, GCAT, MRM3, CBR1, URM1, COPS7A, TIGD5, TMEM147, MRPS34, ESRRA, PTGES2, TAF6L, EIPR1, CIAPIN1, ADPRS, MRPS26, PDF, SCO2, YIF1B, C8orf82, PEX10, IRF2BP1, ZSWIM3, RPS5,
TMEM250, TIMM17B, TMEM141, CBX8, BCAT2, CHCHD2, ZNF837, AIP, RRP9, CCDC51, ZMAT5, SIL1, SARS2, POLD2, MUL1, LRRC47, BOP1, PGP, MACROD1, EMC8, RPL36, C1orf53, ISOC2, FAHD1, C1QBP,
MLF2, CUEDC2, RPUSD2, CDK4, CHLSN, GEMIN7, TBL3, PTRHD1, PPP1R14B, PHPT1, B3GAT3, TMEM187, COA3, B4GAT1, TTLL12, MAIP1, POMGNT1, CCT3, MRPL37, CCT7, CCDC85B, STK16, SSNA1, ALG1, TM9SF1,
NHP2, SSR4, TBCB, SNRPN, NCBP2AS2, SNPH, ETHE1, DEAF1, PDCD2L, PHF23, TOMM5, THAP4, ALKBH1, TBL2, BOLA1, ABHD12, PDE6D, MRPS24, RAB5IF, FLYWCH2, B9D1, TMEM223, UQCRQ, SLC66A1, MRGBP,
FBXW9, RCC1L, FASTK, DPH2, STK32C, PIERCE1, RPL26L1, FASTKD4, ADCK5, MRPS16, SIRT4, ST6GALNAC4, ABHD14A, ABHD16B, FARSA, ATP6V0B, RHBDL1, PYCR3, LMAN2, EIF3I, ECE2, MBD3, DIABLO, TMEM129, NCLN,
SPR, PRADC1, BBLN, FAM53A, TWF2, PEX6, SPINDOC, AC004967.7, ELOB, TIMM8B, TPGS1, PRDX4, RAC3, RTCB, LRRC41, FARS2, CHMP1A, MRPL4, RAB40C, C1orf122, MCRIP2, TLCD1, MAD2L2, TMEM208, ZBTB42,
GSS, USP5, BOLA2B, OGFR, SNRNP40, KPTN, SNX17, SDHAF2, JMJD7, TIMM44, ADISSP, YIPF2, SIRT6, ITPA, GFUS, MRPL11, SELENOO, HSD17B10, SLC25A38, AP1S1, ISCA2, BOLA2, TOMM22, NHLRC1, ELP6
